Rhinolophus hipposideros: curated Gene Ontology annotations
Source: UniProt-GOA
Evidence codes: ISS sequence or structural similarity

mitochondrial inner membrane (cellular component, GO:0005743)
- MT-CYB (Cytochrome b): located in, ISS
